Gene list: abnormal prostate gland ventral lobe morphology
Species: Mus musculus (genes given as human orthologs)
Database: Harmonizome dataset MPO Gene-Phenotype Associations
Description: any structural anomaly of the rodent prostate lobe that is located below the ventral aspect of the bladder neck (Mammalian Phenotype Ontology, MP_0009380)
Link: http://www.informatics.jax.org/searches/Phat.cgi?id=MP:0009380
Set type: phenotype
Association: gene-phenotype associations from phenotyping studies of knockout mice
Measurement: association by various assays depending on phenotype

Genes (8):
AKAP12, NKX3-1, NOG, PRL, HOXB13, PRLR, PLAG1, HOXA13
